Set: Necrotizing enterocolitis
Species: Homo sapiens
Database: Enrichr library Rare Diseases AutoRIF ARCHS4 Predictions
Set type: genes associated with a disease
Resource: https://amp.pharm.mssm.edu/geneshot/

Genes (200):
PSAP MOB3C IFNGR2 TRIP10 CD274 TNIP1 MMP9 SIRPA ACSL1 CCR5 PLEKHM2 CYBA C1QC PPARD PIK3R5 CTSS MMP19 PLAUR MSC SLAMF7 CTSA EMILIN2 GK NOD2 EHD1
CHMP4B ELL ICAM1 RAB20 IL10RA CREG1 SPHK1 ITGAX UNC93B1 FCER1G SLC15A3 IL1RN SBNO2 SPSB1 LACTB SIGLEC1 PPP1R18 HLA-A PILRA CD68 IFI30 TNFRSF14 ELF4 LILRB3 FCGRT
RELB RAPGEF1 MGAT1 NUCB1 TLR2 EHBP1L1 FMNL1 ISY1-RAB43 SLC2A6 TRAF1 STK40 IRAK2 FOSL2 MYO9B NFKB2 CXCL8 LAMP1 RIPK1 GPR84 SRC NCF2 TRIM25 RAB7B APOBR TNFRSF1A
ARRB2 ARHGAP27 GAK BCL3 GRN ZC3H12A EFHD2 TGFB1 C5AR1 PLEKHO2 STXBP2 CCR1 CTSD CXCL3 DRAM1 HCK HELZ2 NINJ1 KHNYN TPP1 SLC43A2 STX11 SPI1 GNAI2 DHX58
PARP12 METRNL SECTM1 LAPTM5 ARAP1 AP5B1 CCRL2 GRAMD1A PTGS2 ZNF710 PRKCD GBP2 RXRA AQP9 NFKB1 PIM3 MAP2K3 CD4 CYBB LRP10 PIK3AP1 SDF4 SH3BP1 SIGLEC9 IL13RA1
TNFAIP2 ANPEP PARP10 CXCL16 SQOR FURIN HK3 OSCAR ABCD1 LILRB1 TAP1 SOCS3 C1QA C3AR1 VASP ANXA11 CEBPB TOM1 TNF SUSD6 SLC7A7 ARHGEF11 LILRA6 TMBIM1 FLVCR2
GRINA TCIRG1 GAA CHST15 PFKFB3 CD163 CTDSP1 THEMIS2 CSF1R TLR8 LGALS9 TYMP RAB35 LILRB4 TMEM127 LILRB2 RPS6KA1 IER3 DNM2 MAPKAPK2 N4BP1 CASP5 ADORA2A MVP TYROBP
IL1B TGOLN2 OGFR CTSB CTSZ CD14 RAB5C NADK NFKBIE LYN PTPN1 FBRS RNF19B TNFRSF1B ADGRE2 STAT6 MAN2B1 NPL KCNQ1 LITAF NIPAL4 TICAM1 RHOG AMPD3 SOD2
